Organism: Homo sapiens
Source: Enrichr library Rummagene kinases
Set type: gene sets mined from supplementary tables of open-access papers
Resource: https://rummagene.com/

Genes (457):
ABCF1, ACADM, ACSL1, ACTA2, ACTB, ACTBL2, ACTL6A, AGO1, AGO2, AGO3, AIFM1, ALB, ALYREF, AMPD1, ANXA2, ANXA2P2, AP1B1, AP2A1, AP2B1, APBB1, ARF1, ARHGEF2, ASCL1, ASPH, ATP1A1,
ATP1A2, ATP5F1A, ATP5F1B, ATP5F1C, ATP5MF, ATP5PO, ATXN2, BAG2, BAG4, C1QBP, C3AR1, CAB39, CAB39L, CAD, CAPRIN1, CAV1, CAVIN1, CAVIN2, CCT2, CCT3, CCT5, CCT6A, CCT7, CCT8, CDC37,
CDC5L, CDH3, CDKN2AIP, CEMIP, CIAO1, CIRBP, CLTC, COPA, COPS2, COPS3, COPS4, COPS5, COPS8, COXFA4, CPNE2, CPNE7, CPVL, CSDE1, CSTA, CTNNA3, DAP3, DAZAP1, DDB1, DDX1, DDX17,
DDX21, DDX3X, DDX4, DDX5, DDX6, DHX15, DHX30, DHX36, DHX9, DNAJA2, DNAJA3, DNAJB11, DNAJC10, DNAJC9, DPF2, DPP3, DSG1, DSP, EEF1A1, EEF1A1P5, EEF1A2, EEF1G, EIF2AK2, EIF2S1, EIF2S3,
EIF2S3B, EIF3B, EIF3D, EIF3F, ELAVL1, ELAVL2, ELOA, EWSR1, FAM120A, FAU, FKBP5, FLNA, FLNB, FUS, FXR1, G3BP1, G3BP2, GIPR, GNL3, GPATCH4, GRWD1, GSTP1, H1-10, H1-2, HADHA,
HADHB, HDC, HNRNPA0, HNRNPA1, HNRNPA1L2, HNRNPA1L3, HNRNPA2B1, HNRNPA3, HNRNPAB, HNRNPC, HNRNPCL1, HNRNPCL2, HNRNPCL4, HNRNPD, HNRNPDL, HNRNPF, HNRNPH1, HNRNPH3, HNRNPK, HNRNPM, HNRNPR, HNRNPU, HNRNPUL1, HNRNPUL2, HRNR,
HSP90AA1, HSP90AA4P, HSP90AB1, HSP90AB3P, HSP90B1, HSP90B2P, HSPA1L, HSPA4, HSPA4L, HSPA5, HSPA8, HSPA9, HSPB1, HSPD1, HSPH1, IGF2BP2, IGF2BP3, ILF2, ILF3, IPO5, IPO7, IQGAP1, ITGB4, JUP, KIAA1217,
KIF1B, KLK14, KPNB1, KRT1, KRT10, KRT13, KRT14, KRT16, KRT2, KRT24, KRT5, KRT6A, KRT6B, KRT6C, KRT71, KRT75, KRT76, KRT9, LACTB, LAMA3, LAMC2, LARP1, LARP4B, LGALS1, LGALS3BP,
LSM12, LUC7L3, LYAR, MARK1, MARK2, MARK3, MARK4, MATR3, MCM7, MGST1, MGST3, MNDA, MOV10, MRPL12, MRPS21, MRPS22, MRPS35, MRPS9, MSI2, MTDH, MTHFD2, MTREX, MVP, MYBBP1A, MYO1B,
NAGK, NAP1L1, NCBP1, NCBP2, NCBP2L, NMT1, NONO, NOP16, NOP58, NPM1, NSUN2, NUCLEOLIN, NUFIP2, NXF1, PABPC1, PABPC3, PABPC4, PABPN1, PARP1, PARP4, PCBP2, PCDH15, PDHB, PFDN2, PFKP,
PITRM1, PKM, PKP2, PLEC, PLOD1, PNPT1, POLR2E, POP1, PPIA, PPP1R15A, PPP2R1A, PPP2R2A, PRDX1, PRKCH, PRKDC, PRKRA, PRMT5, PRPF19, PRRC2C, PSMB3, PTBP1, PUF60, PURA, PYHIN1, PYM1,
QDPR, R3HCC1L, RACK1, RANBP6, RBBP4, RBM39, RCN1, RCN2, RFC2, RNH1, RPAP3, RPL10A, RPL10L, RPL11, RPL12, RPL13, RPL13A, RPL14, RPL15, RPL18, RPL19, RPL22, RPL23, RPL23A, RPL24,
RPL27, RPL27A, RPL28, RPL3, RPL30, RPL31, RPL35A, RPL36, RPL37A, RPL37AP8, RPL38, RPL4, RPL5, RPL6, RPL7A, RPL8, RPL9, RPLP0, RPLP0P6, RPLP1, RPLP2, RPN1, RPS10, RPS11, RPS13,
RPS14, RPS15, RPS15A, RPS16, RPS17, RPS19, RPS2, RPS20, RPS21, RPS23, RPS24, RPS25, RPS27, RPS28, RPS3, RPS3A, RPS4X, RPS5, RPS6, RPS7, RPS8, RPS9, RRBP1, RTCA, RTCB,
RTRAF, RUVBL1, RUVBL2, SART3, SCAMP3, SCARB1, SEC16A, SEC23A, SERBP1, SF3B3, SFPQ, SFXN1, SLC1A5, SLC25A1, SLC25A11, SLC25A13, SLC25A3, SLC25A4, SLC25A5, SLC38A2, SNRNP70, SNRPA, SNRPB, SNRPC, SNRPD1,
SNRPD2, SNRPD3, SNRPE, SNRPF, SNRPG, SNRPGP15, SOX15, SQOR, SRP14, SRPK1, SRRM2, SRRT, SRSF1, SRSF10, SRSF3, SRSF5, SRSF6, SRSF7, SSB, SSBP1, STAU1, STK11, STOM, STRADA, STRADB,
STRAP, STRBP, SYNCRIP, TAF15, TCP1, TEP1, TFG, TGM3, TIA1, TIAL1, TIMM50, TMX3, TNN, TNRC6B, TOP1, TRA2A, TRA2B, TRAK2, TRIM28, TRIM40, TRIP6, TSLIG3A, TSLIG3B, TTN, TTYH1,
TUBA1C, TUBA4A, TUBB, TUBB1, TUBB2A, TUBB3, TUBB4B, TUBB6, TUFM, TUT4, TXN, UNC45A, UPF1, UQCRC2, URI1, USP9X, VCP, VDAC2, VRK1, XPOT, XRCC5, XRCC6, XRN2, YBX1, YBX3,
YWHAE, YWHAG, YWHAH, YWHAZ, ZC3HAV1, ZNF638, ZZEF1

Set: PMC4891818-srep27114-s5.xls-STK11-symbol STK11
Study: PMC4891818
